Organism: Mus musculus
Source: Gene Ontology annotations
Aspect: cellular component
Evidence codes: EXP inferred from experiment; IBA biological aspect of ancestor; IDA direct assay; IEA electronic annotation; ISO sequence orthology; ISS sequence or structural similarity; NAS non-traceable author statement; TAS traceable author statement

Genes annotated directly (68):
- Zfyve9 (zinc finger, FYVE domain containing 9): is active in, IBA | located in, IEA; ISO
- Arf6 (ARF GTPase 6): located in, EXP PMID:11950392; IEA
- Sorcs2 (sortilin-related VPS10 domain containing receptor 2): located in, IDA PMID:30840898; IEA
- Epha4 (Eph receptor A4): located in, IDA PMID:17143272
- Rab14 (RAB14, member RAS oncogene family): is active in, IEA; ISO | located in, ISS; IEA; ISO
- Slc35d3 (solute carrier family 35, member D3): is active in, IDA PMID:22611153 | located in, IEA
- Tmem184a (transmembrane protein 184a): is active in, IBA | located in, IDA PMID:18321981; IEA
- Ntrk2 (neurotrophic tyrosine kinase, receptor, type 2): located in, EXP PMID:21849472; IEA
- Washc5 (WASH complex subunit 5): located in, NAS PMID:19922874
- Snx21 (sorting nexin family member 21): is active in, IBA | located in, IDA PMID:25882846; IEA
- Slc15a4 (solute carrier family 15, member 4): located in, IDA PMID:19570976; IEA
- Syndig1 (synapse differentiation inducing 1): located in, IDA PMID:20152115; IEA
- Atp13a4 (ATPase type 13A4): located in, IDA PMID:29505581; IEA
- Marchf1 (membrane associated ring-CH-type finger 1): is active in, IBA | located in, IDA PMID:19880452; IEA; ISO
- Rab5c (RAB5C, member RAS oncogene family): located in, ISS; IEA
- Bok (BCL2-related ovarian killer): located in, IDA PMID:23429263; IEA
- Washc4 (WASH complex subunit 4): located in, NAS PMID:19922874
- Rcc2 (regulator of chromosome condensation 2): located in, IDA PMID:25074804
- Snx19 (sorting nexin 19): located in, IDA PMID:25148684; IEA
- Pikfyve (phosphoinositide kinase, FYVE type zinc finger containing): located in, TAS; ISS; IEA; ISO
- Mmgt1 (membrane magnesium transporter 1): located in, EXP PMID:18057121; IEA
- Rac1 (Rac family small GTPase 1): located in, IDA PMID:25074804
- Steap4 (STEAP family member 4): located in, EXP PMID:16609065; IEA; ISO
- Snx6 (sorting nexin 6): located in, EXP PMID:20228253; ISS; IEA; ISO
- Mmgt2 (membrane magnesium transporter 2): located in, EXP PMID:18057121; IEA
- Anxa1 (annexin A1): located in, ISS
- Appl1 (adaptor protein, phosphotyrosine interaction, PH domain and leucine zipper containing 1): located in, EXP PMID:21849472; IEA; ISO
- Egfr (epidermal growth factor receptor): is active in, ISO | located in, IEA; ISO
- Rab4b (RAB4B, member RAS oncogene family): is active in, IEA; ISO | located in, ISS; IEA
- Vps16 (VSP16 CORVET/HOPS core subunit): located in, IDA PMID:21411634
- Clcn3 (chloride channel, voltage-sensitive 3): located in, EXP PMID:16222710; IDA PMID:16222710; ISS; IEA; 1 more
- App (amyloid beta precursor protein): is active in, ISO
- Cln3 (CLN3 lysosomal/endosomal transmembrane protein, battenin): located in, EXP PMID:15588329; ISS; IEA; ISO
- Ntrk1 (neurotrophic tyrosine kinase, receptor, type 1): located in, EXP PMID:21816277; IEA; ISO
- Ifitm3 (interferon induced transmembrane protein 3): located in, EXP PMID:33270927; ISS; IEA; ISO
- Washc3 (WASH complex subunit 3): located in, NAS PMID:19922874
- Slc9a9 (solute carrier family 9 (sodium/hydrogen exchanger), member 9): located in, EXP PMID:24065030; EXP PMID:29362376; IEA; ISO
- Rab21 (RAB21, member RAS oncogene family): located in, EXP PMID:16754960; IEA; ISO
- Slc1a1 (solute carrier family 1 (neuronal/epithelial high affinity glutamate transporter, system Xag), member 1): located in, IDA PMID:30840898; IEA
- Washc1 (WASH complex subunit 1): located in, NAS PMID:19922874; IEA
- Rufy1 (RUN and FYVE domain containing 1): is active in, IEA; ISO | located in, EXP PMID:11172003; EXP PMID:11509568; EXP PMID:16522682; IEA; 1 more
- Snx20 (sorting nexin 20): is active in, IBA | located in, IDA PMID:25882846; IEA
- Snx3 (sorting nexin 3): is active in, IBA | located in, ISO
- Rnft1 (ring finger protein, transmembrane 1): located in, ISS; IEA
- Slc9a6 (solute carrier family 9 (sodium/hydrogen exchanger), member 6): located in, EXP PMID:23303939; EXP PMID:24035762; ISS; IEA; 1 more
- Slc11a2 (solute carrier family 11 (proton-coupled divalent metal ion transporters), member 2): located in, EXP PMID:16475818; EXP PMID:18776082; IEA; ISO
- Tpcn1 (two pore channel 1): located in, IDA PMID:28855648; IEA
- Lamp5 (lysosomal-associated membrane protein family, member 5): located in, IDA PMID:17215451; IEA
- Washc2 (WASH complex subunit 2): located in, NAS PMID:19922874; ISS; IEA; ISO
- Ppp1r21 (protein phosphatase 1, regulatory subunit 21): is active in, IEA; ISO
- Sorl1 (sortilin-related receptor, LDLR class A repeats-containing): is active in, IEA; ISO | located in, ISS; IEA; ISO
- Rab44 (RAB44, member RAS oncogene family): located in, IDA PMID:33641252; IEA
- Atp7a (ATPase, copper transporting, alpha polypeptide): located in, IDA PMID:27337370; IEA
- Neu3 (neuraminidase 3): located in, IDA PMID:17708748; IEA; ISO
- Epha8 (Eph receptor A8): located in, EXP PMID:20496116; IEA
- Pi4k2a (phosphatidylinositol 4-kinase type 2 alpha): located in, ISO; IEA
- Gpr65 (G-protein coupled receptor 65): is active in, ISO | located in, ISS; IEA; ISO
- Pla2g4e (phospholipase A2, group IVE): located in, IDA PMID:24413173; IDA PMID:29447909; IEA
- Rab5a (RAB5A, member RAS oncogene family): is active in, ISO | located in, ISS; IEA; ISO
- Tlr9 (toll-like receptor 9): is active in, IEA; ISO
- Abca7 (ATP-binding cassette, sub-family A member 7): located in, EXP PMID:16908670; IEA
- Zfyve16 (zinc finger, FYVE domain containing 16): is active in, IBA | located in, IEA
- Psen1 (presenilin 1): located in, ISS; IEA
- Snx12 (sorting nexin 12): is active in, IBA
- Arl8b (ADP-ribosylation factor-like 8B): is active in, IEA; ISO | located in, ISS; IEA
- Snx4 (sorting nexin 4): is active in, ISS; IBA; ISO | located in, ISS; IEA; ISO
- Atp9a (ATPase, class II, type 9A): located in, EXP PMID:36604604; ISS; IEA; ISO
- Rabgef1 (RAB guanine nucleotide exchange factor (GEF) 1): is active in, IEA; ISO

Genes annotated directly: located in, ISS; IEA; ISO (69):
Abcb6 Appl2 Atp11c Atp13a3 Cd274 Cftr Clcn4 Clip3 Cmtm6 D130043K22Rik Dagla Eea1 Ehd1 Entrep1 Ephb1 Fcmr Gga1 Gga2 Gga3 Gria1 Hps6 Inpp4a Inpp5b Itch Kcnh1
Kif16b Lamp3 Litaf Llgl1 Mapkap1 Mcoln3 Mr1 Mtmr2 Mtmr4 Napepld Nsg1 Nsg2 Ocrl Or51e2 Pi4k2b Pla2g4b Pld3 Plpp2 Rab4a Sh3gl3 Slc30a10 Slc31a1 Slc39a14 Slc5a7 Slc9a3
Snx30 Snx7 Sphk1 Stx12 Tmem163 Tmem207 Tmem63a Tmem63b Tmem72 Tom1 Ubxn6 Vamp3 Vamp8 Vps13b Vps41 Wdr81 Wipi1 Wls Zmpste24

Genes annotated directly: located in, IEA (14):
Clvs1, Snx16, Pml, Hsd17b6, Stx7, Clvs2, Sh3gl1, Snx2, Marchf3, Fgd2, Snx13, Rab11fip5, Stam2, Eps15

Genes annotated directly: located in, IEA; ISO (22):
- Arc (activity regulated cytoskeletal-associated protein)
- Atp11b (ATPase, class VI, type 11B)
- Cdc50a (cell division cycle 50 P4-ATPase accessory subunit A)
- Dtx3l (deltex 3-like, E3 ubiquitin ligase)
- Ehd4 (EH-domain containing 4)
- Gpnmb (glycoprotein (transmembrane) nmb)
- Gripap1 (GRIP1 associated protein 1)
- Hgs (HGF-regulated tyrosine kinase substrate)
- Pdlim4 (PDZ and LIM domain 4)
- Plekhf2 (pleckstrin homology and FYVE domain containing 2)
- Rab5b (RAB5B, member RAS oncogene family)
- Rbsn (rabenosyn, RAB effector)
- Rep15 (RAB15 effector protein)
- Snx1 (sorting nexin 1)
- Snx27 (sorting nexin family member 27)
- Snx5 (sorting nexin 5)
- Stam (signal transducing adaptor molecule (SH3 domain and ITAM motif) 1)
- Tecpr1 (tectonin beta-propeller repeat containing 1)
- Tmem9b (TMEM9 domain family, member B)
- Tsg101 (tumor susceptibility gene 101)
- Vps33b (vacuolar protein sorting 33B)
- Vti1b (vesicle transport through interaction with t-SNAREs 1B)

Genes annotated directly: located in, ISO (26):
- Clec10a (C-type lectin domain family 10, member A)
- Dnajc13 (DnaJ heat shock protein family (Hsp40) member C13)
- H2-D1 (histocompatibility 2, D region locus 1)
- H2-K1 (histocompatibility 2, K1, K region)
- H2-L (histocompatibility 2, D region locus L)
- H2-M10.1 (histocompatibility 2, M region locus 10.1)
- H2-M10.2 (histocompatibility 2, M region locus 10.2)
- H2-M10.4 (histocompatibility 2, M region locus 10.4)
- H2-M2 (histocompatibility 2, M region locus 2)
- H2-M3 (histocompatibility 2, M region locus 3)
- H2-Q1 (histocompatibility 2, Q region locus 1)
- H2-Q10 (histocompatibility 2, Q region locus 10)
- H2-Q2 (histocompatibility 2, Q region locus 2)
- H2-Q4 (histocompatibility 2, Q region locus 4)
- H2-Q6 (histocompatibility 2, Q region locus 6)
- H2-Q7 (histocompatibility 2, Q region locus 7)
- H2-Q8 (histocompatibility 2, Q region locus 8)
- H2-T23 (histocompatibility 2, T region locus 23)
- Ifitm1 (interferon induced transmembrane protein 1)
- Ifitm2 (interferon induced transmembrane protein 2)
- Ifitm6 (interferon induced transmembrane protein 6)
- Ifitm7 (interferon induced transmembrane protein 7)
- Kir3dl1 (killer cell immunoglobulin-like receptor, three domains, long cytoplasmic tail, 1)
- Kir3dl2 (killer cell immunoglobulin-like receptor, three domains, long cytoplasmic tail, 2)
- Mgl2 (macrophage galactose N-acetyl-galactosamine specific lectin 2)
- Osbpl6 (oxysterol binding protein-like 6)

Genes annotated directly: is active in, IBA | located in, ISS; IEA; ISO (8):
- Dop1b (DOP1 leucine zipper like protein B)
- Marchf8 (membrane associated ring-CH-type finger 8)
- Snx8 (sorting nexin 8)
- Pmepa1 (prostate transmembrane protein, androgen induced 1)
- Wdr91 (WD repeat domain 91)
- Mon2 (MON2 homolog, regulator of endosome to Golgi trafficking)
- Zfyve28 (zinc finger, FYVE domain containing 28)
- Ldlrad4 (low density lipoprotein receptor class A domain containing 4)

Complexes and other annotated entities (1):
- WASH complex, variant WASHC1/WASHC2: located in, NAS PMID:19922874

GO term: early endosome membrane
The lipid bilayer surrounding an early endosome.
Identifier: GO:0031901
Parent terms: is a endosome membrane; part of early endosome
Child terms with annotated genes: cytoplasmic side of early endosome membrane (4); postsynaptic early endosome membrane (1)
